17115125-SuppTable2
Homo sapiens, Enrichr library GeneSigDB

Study: PMID:17115125
Set type: gene signatures transcribed from tables of published papers
Resource: https://pubmed.ncbi.nlm.nih.gov/22110038/

Genes (112):
ABCC3 ABHD2 ADGRF1 ADH7 AKR1B10 AKR1C1 AKR1C2 AKR1C3 ALDH3A1 ALDH7A1 ANGPT1 APOL2 AZI2 BDNF BMPER CABYR CAT CBR1 CBR3 CCL20 CCNA1 CDKN1C CKB CLDN10 CNGB1
CNN3 CNOT2 CPSF6 CRISP3 CX3CL1 CXCL3 CXCL8 CYP1A1 CYP1B1 CYP4F11 CYP4F3 CYRIA DNAH3 DNAJB12 DRD1 DTNA DUSP5 ENTPD5 FEZ2 FGFR2 FMOD FTH1 G0S2 GAD1 GADD45B
GPX2 GRIK2 GRP HGD HTATIP2 IDS IFNAR2 KRAS LHX6 LTF LY6D MALT1 ME1 MGP MMP7 MOG MSMB MUC5AC MYC NKTR NME7 NQO1 PBX1 PCSK6 PIK3CB
PIR PLK2 POLRMT PURG RABGAP1L RHOD RPL23 SAA1 SEC14L3 SERPINB4 SLC29A1 SLC35E2A SLC7A11 SLC9A1 SOCS2 SORBS1 SOSTDC1 SPAG4 SPDEF SRD5A1 SRPX2 SRSF11 STATH TALDO1 TBC1D8
TCF4 TKT TMEM47 TOP2A TOX TXNRD1 UBTF UCHL1 UGT1A10 UGT1A6 VGLL1 ZNF423
